Phenotype: M band
Species: Drosophila melanogaster
Database: FlyBase phenotype annotations (phenotypic class, or the anatomical structure affected)

Genes whose perturbation gives this phenotype (4):
- up (upheld): up<Act88F.PM> PMID:15469415
- Scgdelta (Sarcoglycan delta): Scgδ<840> PMID:17855453
- Obsc (Obscurin): Obsc<EY15484> PMID:22467859
- Cf2 (Chorion factor 2): Cf2<KG08941> PMID:18448314; Cf2<KG05342> PMID:18448314
